# End Stage Liver Disease

Organism: Homo sapiens
Source: Enrichr library DisGeNET
Set type: genes associated with a disease
Resource: https://www.disgenet.org

Genes (37):
MAN1B1 WDR11 MTHFR TIPE2 SLC17A5 F2 NOS1 HLA-DRB1 IL1B HABP2 CYP2B6 IL1RN HAMP IFNA2 GHR PPP6R2 TSPO PNPLA3 HFE KRT18 GPT IGFBP1 ABCB11 TNF EXT1
ALB TLR4 KRT8 NR1H4 IFNL3 CXCL5 THPO SERPINA1 IGF1 HLA-DQB1 MAOA ABCB4
